Organism: Caenorhabditis elegans
Source: WormEnrichr library Coexpression Predicted GO Biological Process 2018
Set type: genes predicted for the term from their co-expression with genes already linked to it

Genes (200):
abf-2, abhd-3.1, acaa-2, acdh-10, acdh-7, acl-12, acox-1.1, acox-1.6, acox-3, arx-5, asg-2, asm-2, asp-1, asp-3, asp-5, asp-6, B0395.3, C17C3.1, C18B2.4, C25G4.2, C26B9.5, C38H2.2, C55A6.7, cat-4, cdf-2,
cdr-2, ciao-1, clec-61, clp-4, cnc-2, cnc-4, col-42, coq-3, cpr-3, cpt-2, cpz-2, cth-1, cth-2, ctl-1, ctl-2, ctsa-1.2, cup-16, cyc-2.1, cyn-3, cyp-33C7, cyp-34A5, cyp-34A9, cysl-2, D2021.4, D2030.2,
daf-22, dao-3, ddp-1, decr-1.1, dhs-28, did-2, dif-1, ech-4, ech-7, ech-8, etfa-1, ets-9, F09E5.3, F25E2.3, F35C8.5, F40A3.3, F43C11.7, F56F10.1, F58F12.1, fat-2, fat-5, fat-6, fitm-2, ftn-1, ftn-2,
fum-1, gba-1, gcp-2.1, gcs-1, glc-1, gob-1, got-1.2, gpd-2, gpd-3, gpdh-2, gst-1, gst-10, gst-4, gst-42, gstk-1, hacl-1, har-1, hizr-1, hpd-1, ilys-2, ilys-3, K05B2.4, K07E3.4, kat-1, kgb-2,
lgmn-1, lipl-5, lonp-2, mai-2, maoc-1, mdh-1, mecr-2, mev-1, mpk-2, mrpl-55, msi-1, mtl-1, mtl-2, mul-1, mxl-2, nape-1, natc-2, ndab-1, ndua-7, nduf-6, nduv-2, nex-1, nhr-69, nhr-8, nhr-80,
nlp-27, nlp-31, nlp-40, oaz-1, osm-11, pbo-4, pgk-1, pnc-1, pqm-1, prx-11, prx-13, prx-6, pvf-1, pyp-1, R09F10.1, R11F4.1, R12E2.13, rhi-1, romo-1, rpl-10L, rpl-14, rpl-15, rpl-31, rpl-35, rpl-36,
rpl-38, rpl-9, rps-10, rps-14, rps-16, rps-3, rps-5, rps-9, sbp-1, sdhd-1, sek-4, sgk-1, sid-2, skr-3, sod-1, sod-3, spp-1, spp-2, sra-14, swt-1, tac-1, tatn-1, thn-1, thn-2, timm-23,
tli-1, tmem-135, tpi-1, ttm-2, twk-33, twk-42, ubc-8, ubq-2, umps-1, vglu-3, vha-1, W04C9.2, Y105C5A.24, Y18D10A.23, Y32F6A.5, Y38F2AR.12, Y51A2D.13, Y51B9A.9, Y54G2A.18, Y87G2A.2, zip-3, zipt-2.1, zipt-2.2, ZK550.6, znf-593

Gene set: hydrogen peroxide catabolic process (GO:0042744)
